# nucleus organization (GO:0006997)

Organism: Homo sapiens
Source: miEAA, GO Annotations indirect mature

microRNAs (376):
hsa-miR-1228-3p, hsa-miR-130b-3p, hsa-miR-27a-3p, hsa-miR-676-5p, hsa-miR-146a-3p, hsa-miR-6721-5p, hsa-miR-223-3p, hsa-miR-548aj-3p, hsa-miR-6779-5p, hsa-miR-92b-3p, hsa-miR-3662, hsa-miR-204-5p, hsa-miR-488-3p, hsa-miR-195-5p, hsa-miR-4659a-3p, hsa-miR-3124-3p, hsa-miR-6893-5p, hsa-miR-1292-3p, hsa-miR-548f-3p, hsa-miR-665, hsa-miR-6832-3p, hsa-miR-6793-3p, hsa-miR-302d-3p, hsa-miR-6506-5p, hsa-miR-4698,
hsa-miR-155-5p, hsa-miR-3913-5p, hsa-miR-484, hsa-miR-455-3p, hsa-miR-548g-5p, hsa-miR-7847-3p, hsa-miR-7850-5p, hsa-miR-548az-3p, hsa-miR-4797-3p, hsa-miR-32-5p, hsa-miR-301a-3p, hsa-miR-411-5p, hsa-miR-192-5p, hsa-miR-6824-5p, hsa-miR-4303, hsa-miR-30c-2-3p, hsa-miR-19b-3p, hsa-miR-6511a-3p, hsa-miR-6849-3p, hsa-miR-485-5p, hsa-miR-493-5p, hsa-miR-148a-3p, hsa-miR-4722-5p, hsa-miR-1468-3p, hsa-miR-7106-5p,
hsa-miR-6816-3p, hsa-miR-451b, hsa-miR-6746-5p, hsa-miR-181c-5p, hsa-miR-7113-5p, hsa-miR-4295, hsa-miR-3675-3p, hsa-miR-4438, hsa-miR-1224-3p, hsa-miR-1972, hsa-miR-129-5p, hsa-miR-4505, hsa-miR-888-5p, hsa-miR-103a-3p, hsa-miR-2114-5p, hsa-miR-486-3p, hsa-miR-5690, hsa-miR-454-3p, hsa-miR-148b-3p, hsa-miR-6504-3p, hsa-miR-5699-5p, hsa-miR-10a-5p, hsa-miR-3616-5p, hsa-miR-4731-5p, hsa-miR-8065,
hsa-miR-93-5p, hsa-miR-4795-5p, hsa-miR-6788-5p, hsa-miR-4466, hsa-miR-452-3p, hsa-miR-4768-5p, hsa-miR-3924, hsa-miR-4714-3p, hsa-miR-34c-3p, hsa-miR-30b-3p, hsa-miR-19a-3p, hsa-miR-106a-5p, hsa-miR-3167, hsa-miR-593-3p, hsa-miR-1225-3p, hsa-miR-4421, hsa-miR-1252-5p, hsa-miR-4766-5p, hsa-miR-4756-3p, hsa-miR-548aq-3p, hsa-miR-324-3p, hsa-miR-1233-3p, hsa-miR-4433a-3p, hsa-miR-5011-5p, hsa-miR-675-5p,
hsa-miR-4693-3p, hsa-miR-6808-5p, hsa-miR-31-3p, hsa-miR-6077, hsa-miR-4267, hsa-miR-548s, hsa-miR-3613-3p, hsa-miR-4758-3p, hsa-miR-7854-3p, hsa-miR-6732-3p, hsa-miR-106b-5p, hsa-miR-6818-3p, hsa-miR-20b-3p, hsa-miR-6748-3p, hsa-miR-1228-5p, hsa-miR-520a-3p, hsa-miR-548g-3p, hsa-miR-4775, hsa-miR-4703-5p, hsa-miR-5094, hsa-miR-141-5p, hsa-miR-4476, hsa-miR-6499-3p, hsa-miR-3190-5p, hsa-miR-149-3p,
hsa-miR-342-3p, hsa-miR-373-3p, hsa-miR-4264, hsa-miR-573, hsa-miR-3622a-3p, hsa-miR-432-5p, hsa-miR-211-5p, hsa-miR-6733-3p, hsa-miR-4649-3p, hsa-miR-4795-3p, hsa-miR-2278, hsa-miR-3666, hsa-miR-3617-3p, hsa-miR-4287, hsa-miR-548j-3p, hsa-miR-6881-3p, hsa-miR-4432, hsa-miR-95-5p, hsa-miR-548aj-5p, hsa-miR-372-3p, hsa-miR-25-3p, hsa-miR-4684-5p, hsa-miR-4262, hsa-miR-5587-5p, hsa-miR-1911-3p,
hsa-miR-1229-3p, hsa-miR-302b-3p, hsa-miR-1323, hsa-miR-7-5p, hsa-miR-128-3p, hsa-miR-3658, hsa-miR-6753-5p, hsa-miR-4753-3p, hsa-miR-2467-3p, hsa-miR-4310, hsa-miR-423-3p, hsa-miR-3122, hsa-miR-497-5p, hsa-miR-20a-5p, hsa-miR-1199-5p, hsa-miR-3065-3p, hsa-miR-4697-3p, hsa-miR-3681-3p, hsa-miR-6501-3p, hsa-miR-301b-3p, hsa-miR-520b-3p, hsa-miR-367-3p, hsa-miR-377-5p, hsa-miR-4278, hsa-miR-5089-5p,
hsa-miR-2909, hsa-miR-3614-5p, hsa-miR-5093, hsa-miR-6760-3p, hsa-miR-3912-5p, hsa-miR-8064, hsa-miR-6751-3p, hsa-miR-425-3p, hsa-miR-15a-5p, hsa-miR-514b-3p, hsa-miR-340-5p, hsa-miR-4659b-3p, hsa-miR-1247-3p, hsa-miR-6884-5p, hsa-miR-7152-5p, hsa-miR-3689c, hsa-miR-1273h-5p, hsa-miR-130b-5p, hsa-miR-5586-3p, hsa-miR-3689d, hsa-miR-512-3p, hsa-miR-6086, hsa-miR-4668-3p, hsa-miR-6507-5p, hsa-miR-548e-3p,
hsa-miR-26b-5p, hsa-miR-4474-5p, hsa-miR-193b-3p, hsa-miR-615-3p, hsa-miR-541-3p, hsa-miR-520c-3p, hsa-miR-6851-5p, hsa-miR-3182, hsa-miR-519d-3p, hsa-miR-181a-5p, hsa-miR-17-5p, hsa-miR-6134, hsa-miR-6838-5p, hsa-miR-1244, hsa-miR-519d-5p, hsa-miR-130a-3p, hsa-miR-6500-3p, hsa-miR-3929, hsa-miR-936, hsa-miR-1283, hsa-miR-4728-5p, hsa-miR-3689b-3p, hsa-miR-5695, hsa-miR-548aw, hsa-miR-4685-3p,
hsa-miR-371b-5p, hsa-miR-6895-3p, hsa-miR-26b-3p, hsa-miR-1260a, hsa-let-7b-5p, hsa-miR-3606-5p, hsa-miR-4635, hsa-miR-186-5p, hsa-miR-4696, hsa-miR-1208, hsa-miR-5186, hsa-miR-8060, hsa-miR-302c-3p, hsa-miR-5582-3p, hsa-miR-3689a-3p, hsa-miR-548am-3p, hsa-miR-4478, hsa-miR-654-5p, hsa-miR-339-5p, hsa-miR-30c-1-3p, hsa-miR-1256, hsa-miR-6511b-3p, hsa-miR-519e-5p, hsa-miR-500b-3p, hsa-miR-616-5p,
hsa-miR-505-5p, hsa-miR-6771-5p, hsa-miR-6876-5p, hsa-miR-502-5p, hsa-miR-133b, hsa-miR-591, hsa-miR-6789-5p, hsa-miR-10b-5p, hsa-miR-3678-3p, hsa-miR-7977, hsa-miR-548o-3p, hsa-miR-548f-5p, hsa-miR-6883-5p, hsa-miR-190a-3p, hsa-miR-6833-3p, hsa-miR-23b-3p, hsa-miR-520d-3p, hsa-miR-876-5p, hsa-miR-5589-5p, hsa-miR-383-3p, hsa-miR-450a-1-3p, hsa-miR-500a-3p, hsa-miR-5681a, hsa-miR-124-3p, hsa-miR-32-3p,
hsa-miR-302e, hsa-miR-6513-5p, hsa-miR-7160-5p, hsa-miR-6516-5p, hsa-miR-548x-3p, hsa-miR-107, hsa-miR-548m, hsa-miR-211-3p, hsa-miR-7157-5p, hsa-miR-183-3p, hsa-miR-3926, hsa-miR-199a-3p, hsa-miR-98-5p, hsa-miR-548x-5p, hsa-miR-548a-3p, hsa-miR-4768-3p, hsa-miR-6799-5p, hsa-miR-1290, hsa-miR-935, hsa-miR-125b-5p, hsa-miR-181d-5p, hsa-miR-23a-3p, hsa-miR-520e-3p, hsa-miR-4778-3p, hsa-miR-526b-5p,
hsa-miR-4452, hsa-miR-515-5p, hsa-miR-6807-5p, hsa-miR-7151-3p, hsa-miR-6765-3p, hsa-miR-216a-3p, hsa-miR-514a-3p, hsa-miR-940, hsa-miR-1-3p, hsa-miR-140-3p, hsa-miR-619-5p, hsa-miR-7112-3p, hsa-miR-6730-5p, hsa-miR-3646, hsa-miR-542-3p, hsa-miR-548ar-3p, hsa-miR-5588-3p, hsa-miR-126-5p, hsa-miR-555, hsa-miR-544b, hsa-miR-6509-3p, hsa-miR-20b-5p, hsa-miR-6780a-3p, hsa-miR-16-5p, hsa-miR-548ae-3p,
hsa-miR-3942-5p, hsa-miR-532-3p, hsa-miR-605-5p, hsa-miR-373-5p, hsa-miR-887-5p, hsa-miR-766-5p, hsa-miR-181b-5p, hsa-miR-526b-3p, hsa-miR-1827, hsa-miR-6792-5p, hsa-miR-133a-3p, hsa-miR-4519, hsa-miR-15b-5p, hsa-miR-7112-5p, hsa-miR-199b-3p, hsa-miR-152-3p, hsa-miR-760, hsa-miR-9-5p, hsa-miR-181a-2-3p, hsa-miR-548ah-3p, hsa-miR-6783-5p, hsa-miR-877-3p, hsa-miR-6780a-5p, hsa-miR-7162-3p, hsa-miR-335-5p,
hsa-miR-6873-3p, hsa-miR-363-3p, hsa-miR-3129-5p, hsa-miR-6880-5p, hsa-miR-5699-3p, hsa-miR-16-1-3p, hsa-miR-1260b, hsa-miR-3978, hsa-miR-6785-5p, hsa-miR-3189-5p, hsa-miR-424-5p, hsa-miR-5787, hsa-miR-4767, hsa-miR-302a-3p, hsa-miR-34b-3p, hsa-miR-222-5p, hsa-miR-6845-3p, hsa-miR-6740-3p, hsa-miR-6502-3p, hsa-miR-3622b-3p, hsa-miR-215-5p, hsa-miR-7111-3p, hsa-miR-4468, hsa-miR-92a-3p, hsa-miR-4645-3p,
hsa-miR-215-3p
